GO term: inorganic anion transport
Species: Danio rerio
Database: Gene Ontology annotations
Description: The directed movement of inorganic anions into, out of or within a cell, or between cells, by means of some agent such as a transporter or pore. Inorganic anions are atoms or small molecules with a negative charge which do not contain carbon in covalent linkage.
Identifier: GO:0015698
Parent terms: is a transport
Child terms with annotated genes: sulfite transmembrane transport (1); phosphate ion transport (15); chloride transport (83); molybdate ion transport (1); iodide transport (3); thiosulfate transport (1); nitrate import (1); sulfate transmembrane transport (10)
Aspect: biological process
Evidence codes: IEA electronic annotation

Genes annotated directly (3):
- mfsd8l2 (major facilitator superfamily domain containing 8-like 2): involved in, IEA
- mfsd8l1 (major facilitator superfamily domain containing 8-like 1): involved in, IEA
- mfsd8 (major facilitator superfamily domain containing 8): involved in, IEA

Further genes annotated to more specific terms (99):
- best1 (bestrophin 1)
- slc34a1a (solute carrier family 34 member 1a)
- slc37a2 (solute carrier family 37 member 2)
- gabrg3 (gamma-aminobutyric acid type A receptor subunit gamma3)
- slc26a2 (solute carrier family 26 member 2)
- ttyh3b (tweety family member 3b)
- gabrp (gamma-aminobutyric acid type A receptor subunit pi)
- slc12a9 (solute carrier family 12 member 9)
- ano2b (anoctamin 2b)
- slc12a7b (solute carrier family 12 member 7b)
- abcg2d (ATP binding cassette subfamily G member 2 (JR blood group))
- ano2a (anoctamin 2a)
- xpr1b (xenotropic and polytropic retrovirus receptor 1b)
- ttyh1 (tweety family member 1)
- slc26a4 (solute carrier family 26 member 4)
- glrba (glycine receptor, beta a)
- slc6a2 (solute carrier family 6 member 2)
- clcn5a (Cl-/H+ antiporter 5a)
- clcn1a (chloride voltage-gated channel 1a)
- slc13a1 (solute carrier family 13 member 1)
- gabra6a (gamma-aminobutyric acid type A receptor subunit alpha6a)
- slc5a5 (solute carrier family 5 member 5)
- slc4a2a (solute carrier family 4 member 2a)
- ttyh3a (tweety family member 3a)
- best2 (bestrophin 2)
- slc34a2b (solute carrier family 34 member 2b)
- slc12a10.2 (solute carrier family 12 member 10, tandem duplicate 2)
- slc12a7a (solute carrier family 12 member 7a)
- slc20a2 (solute carrier family 20 member 2)
- gabrg1 (gamma-aminobutyric acid type A receptor subunit gamma1)
- ankha (ANKH inorganic pyrophosphate transport regulator a)
- slc17a8 (solute carrier family 17 member 8)
- clcn3 (Cl-/H+ antiporter 3)
- slc4a3 (solute carrier family 4 member 3)
- glra4a (glycine receptor, alpha 4a)
- clcn5b (Cl-/H+ antiporter 5b)
- gabrb4 (gamma-aminobutyric acid type A receptor subunit beta4)
- gabra2a (gamma-aminobutyric acid type A receptor subunit alpha2a)
- gabrb1 (gamma-aminobutyric acid type A receptor subunit beta1)
- gabra1 (gamma-aminobutyric acid type A receptor subunit alpha1)
- slc26a6.1 (solute carrier family 26 member 6, tandem duplicate 1)
- clcc1 (chloride channel CLIC like 1)
- slc12a5b (solute carrier family 12 member 5b)
- glra1 (glycine receptor, alpha 1)
- clcn6 (Cl-/H+ antiporter 6)
- slc37a4b (solute carrier family 37 member 4b)
- gabrb3 (gamma-aminobutyric acid type A receptor subunit beta3)
- zgc:153039 (zgc:153039)
- clcn2b (chloride voltage-gated channel 2b)
- bsnd (barttin CLCNK type accessory subunit beta)
- ano6 (anoctamin 6)
- slc12a2 (solute carrier family 12 member 2)
- gabra2b (gamma-aminobutyric acid type A receptor subunit alpha2b)
- gabra6b (gamma-aminobutyric acid type A receptor subunit alpha6b)
- gabrg2 (gamma-aminobutyric acid type A receptor subunit gamma2)
- slc26a5 (solute carrier family 26 member 5)
- slc26a10 (solute carrier family 26 member 10)
- slc6a14 (solute carrier family 6 member 14)
- slc12a10.1 (solute carrier family 12 member 10, tandem duplicate 1)
- clcn1b (chloride voltage-gated channel 1b)
- slc12a4 (solute carrier family 12 member 4)
- best4 (bestrophin 4)
- slc20a1b (solute carrier family 20 member 1b)
- slc25a14 (solute carrier family 25 member 14)
- slc12a2l (solute carrier family 12 member 2-like)
- gabrb2a (gamma-aminobutyric acid type A receptor subunit beta2a)
- slc12a8 (solute carrier family 12 member 8)
- slc26a1 (solute carrier family 26 member 1)
- slc34a1b (solute carrier family 34 member 1b)
- slc61a1 (solute carrier family 61 member 1)
- slc4a2b (solute carrier family 4 member 2b)
- clic6
- slc12a5a (solute carrier family 12 member 5a)
- slc17a6b (solute carrier family 17 member 6b)
- slc12a3 (solute carrier family 12 member 3)
- clic2 (CLIC family member 2)
- ano10a (anoctamin 10a)
- ttyh2l (tweety homolog 2, like)
- gabrr3b
- slc5a8l (solute carrier family 5 member 8, like)
- slc25a10a (solute carrier family 25 member 10a)
- gabrd (gamma-aminobutyric acid type A receptor subunit delta)
- slc12a10.3 (solute carrier family 12 member 10, tandem duplicate 3)
- gabrr2a (gamma-aminobutyric acid type A receptor subunit rho2a)
- cftr (CF transmembrane conductance regulator)
- gabra5 (gamma-aminobutyric acid type A receptor subunit alpha5)
- glra3 (glycine receptor, alpha 3)
- gabrr1 (gamma-aminobutyric acid type A receptor subunit rho1)
- gabrz (gamma-aminobutyric acid type A receptor subunit zeta)
- ankhb (ANKH inorganic pyrophosphate transport regulator b)
- slc12a6 (solute carrier family 12 member 6)
- slc26a6.2 (solute carrier family 26 member 6, tandem duplicate 2)
- pacc1 (proton activated chloride channel 1)
- slc20a1a (solute carrier family 20 member 1a)
- slc26a6l2 (solute carrier family 26 member 6, like 2)
- ttyh2 (tweety family member 2)
- slc17a6a (solute carrier family 17 member 6a)
- slc12a1 (solute carrier family 12 member 1)
- abcc4 (ATP binding cassette subfamily C member 4 (PEL blood group))
